# Ire1

Organism: Drosophila melanogaster
Source: FlyEnrichr library GO Biological Process 2018
Set type: genes annotated to a Gene Ontology biological process

Genes (30):
- ATbp ((A+T)-stretch binding protein)
- can (cannonball)
- cas (castor)
- CG1647 (uncharacterized protein)
- CG18764 (uncharacterized protein)
- CG18766 (uncharacterized protein)
- CG2712 (uncharacterized protein)
- CG8159 (uncharacterized protein)
- CG8388 (uncharacterized protein)
- CG9215 (uncharacterized protein)
- edl (ETS-domain lacking)
- HGTX (HGTX)
- ind (intermediate neuroblasts defective)
- Lim1 (LIM homeobox 1)
- Pitslre (pitslre)
- pzg (putzig)
- Ras85D (Ras oncogene at 85D)
- sage (salivary gland-expressed bHLH)
- SmydA-1 (SET and MYND domain containing, arthropod-specific, member 1)
- SmydA-2 (SET and MYND domain containing, arthropod-specific, member 2)
- SmydA-4 (SET and MYND domain containing, arthropod-specific, member 4)
- SmydA-5 (SET and MYND domain containing, arthropod-specific, member 5)
- SmydA-6 (SET and MYND domain containing, arthropod-specific, member 6)
- SmydA-8 (SET and MYND domain containing, arthropod-specific, member 8)
- SmydA-9 (SET and MYND domain containing, arthropod-specific, member 9)
- spen (split ends)
- Taf4 (TBP-associated factor 4)
- Taf7 (TBP-associated factor 7)
- tai (taiman)
- Tis11 (Tis11 zinc finger protein)
